glycoprotein 6-alpha-L-fucosyltransferase activity
Drosophila melanogaster, Gene Ontology annotations

Catalysis of the reaction: N(4)-{N-acetyl-beta-D-glucosaminyl-(1->2)-alpha-D-mannosyl-(1->3)-[N-acetyl-beta-D-glucosaminyl-(1->2)-alpha-D-mannosyl-(1->6)]-beta-D-mannosyl-(1->4)-N-acetyl-beta-D-glucosaminyl-(1->4)-N-acetyl-beta-D-glucosaminyl}-L-asparagine + GDP-L-fucose = N(4)-{N-acetyl-beta-D-glucosaminyl-(1->2)-alpha-D-mannosyl-(1->3)-[N-acetyl-beta-D-glucosaminyl-(1->2)-alpha-D-mannosyl-(1->6)]-beta-D-mannosyl-(1->4)-N-acetyl-beta-D-glucosaminyl-(1->4)-[alpha-L-fucosyl-(1->6)]-N-acetyl-beta-D-glucosaminyl}asparagine + GDP + H+.

Identifier: GO:0008424
Parent terms: is a alpha-(1->6)-fucosyltransferase activity; is a catalytic activity, acting on a glycoprotein
Aspect: molecular function
Evidence codes: IDA direct assay; IEA electronic annotation; ISS sequence or structural similarity

Genes annotated directly (1):
- FucT6 (alpha1,6-fucosyltransferase): enables, IDA PMID:15604090; IEA; ISS
